Organism: Homo sapiens
Source: Harmonizome dataset GO Biological Process Annotations 2025
Set type: biological process
Association: gene-biological process associations from curated gene annotations
Measurement: association by literature curation

Genes (9):
- GHR (growth hormone receptor)
- STAT5A (signal transducer and activator of transcription 5A)
- FMO3 (flavin containing dimethylaniline monoxygenase 3)
- CDO1 (cysteine dioxygenase type 1)
- STAT5B (signal transducer and activator of transcription 5B)
- CSAD (cysteine sulfinic acid decarboxylase)
- FMO1 (flavin containing dimethylaniline monoxygenase 1)
- BAAT (bile acid-CoA:amino acid N-acyltransferase)
- PTER (phosphotriesterase related)

Gene set: taurine metabolic process
The chemical reactions and pathways involving taurine (2-aminoethanesulfonic acid), a sulphur-containing amino acid derivative important in the metabolism of fats. (Gene Ontology, GO_0019530)
Link: http://amigo.geneontology.org/amigo/term/GO:0019530
